Gene set: PMC4791758-13046 2016 317 MOESM2 ESM.xlsx-GSE15471 up-Symbol
Species: Homo sapiens
Database: Enrichr library Rummagene signatures
Study: PMC4791758, GSE15471
Set type: gene sets mined from supplementary tables of open-access papers
Resource: https://rummagene.com/

Labelled up (1484):
IGFBP7, EIF4G3, PLPPR4, ZC2HC1A, VGLL3, FAR2, RASSF8, CRISP3, SUGCT, ETS2, MOXD1, EVI2B, PFKFB3, BHLHE40, HEPH, TBCB, PDLIM7, CRIP1, FLRT3, KLHL6, CAMK2N1, CALU, DKK2, OMD, GXYLT2,
ZNF703, DTL, PSG4, COL15A1, STX7, IL1R2, EHBP1, CSTA, GASK1B, UCHL1, FRMD6, ASAP2, MPZL1, SMS, TPBG, RGS4, CSGALNACT2, SLC2A14, SERPINE1, MEF2A, PLAUR, AP1S2, TUBB, COL5A2, RHOJ,
AXL, CRLF3, RECK, NABP1, OSR2, MAST4, SLC43A3, GPX1, IL1R1, PRELP, PRR11, COL6A3, OLFM4, MMP10, TRIM29, COL10A1, GPX8, DAB2, TAP1, PDZK1IP1, KIAA0930, SGPP2, TSPAN2, RASSF2, FEZ1,
SRGN, COTL1, LEMD1, MCUB, GNAI1, ATXN1, CCR1, SUSD2, ITGB4, LAMA4, STK38, PGM2, ADAMTS12, TMEM165, SDR16C5, SAMSN1, SLC9B2, CHI3L1, FOSL2, COL4A5, IGFBP4, ECT2, TNFRSF10B, MUC4, COL4A1,
MAP1B, HS3ST1, SULT1C2, COL11A1, TIMP2, BPGM, ISG20, BGN, TRAM2, TUBA1B, SPON1, RGS10, MMP7, GEM, GRHL1, MYO9A, CASP1, SKAP2, SFRP2, PSG8, AGR2, CENPK, ELF4, CD14, APOD,
CEACAM5, NPL, TNFSF13B, GALNT10, PKIA, DIO2, CRACD, BIRC3, UBE2S, CLDN1, PDE10A, CAP1, FAM20C, ALOX5, ZNF267, MICAL2, CXCL16, SOCS3, CCNB1, TGFB1, TWIST1, PSG1, HLA-DQB2, RACGAP1, REG4,
CFH, SHISA2, PYCARD, SQLE, GATA3, ANXA1, E2F3, TMEM176B, ABI3BP, IFI35, SIPA1L2, PTPRC, YWHAH, ITGA3, ADAMTS6, TAGAP, CTNNB1, MEGF6, ZNF726, GSDME, CXCL10, EFNA5, BCL11B, LPP, CAPN8,
TRPS1, CTSC, ADGRL4, ANXA2, RUNX1T1, CDH11, APOL2, RRM2, FNDC1, EFS, IGF2BP3, SERPINA1, STAT1, WWTR1, ADAM9, COL5A1, CEBPB, NEK6, CD163, LPAR5, APOBEC3D, RALA, DOCK8, NID1, RELL1,
IFNGR1, PLEK2, PGK1, ENC1, ENO2, FN1, ZC3HAV1L, AGFG1, C1QA, MYLK, MUCL3, TFEC, CTSS, CEACAM1, S100A11, TNFAIP2, SERPINB5, GGT5, SPARC, PIEZO2, P3H1, PCDHB10, ULBP2, GLIPR1, TLR4,
MARCKSL1, ENPP2, NEK2, ECM1, GDA, S100A13, PDP1, BAZ1A, CPNE2, PMAIP1, JUNB, CRISPLD1, CFI, CLEC4A, TMEM200A, BNIP2, C1QTNF3, CHSY1, CKS2, CLDN18, CCDC88A, KDM2A, LILRB2, INPP5F, ADGRG6,
TMEM158, STMN2, DOCK2, SLC6A14, ZNF90, OAS3, TGFBI, LIPG, CXCL3, UTP25, HOMER1, CHST11, SULF1, RTP4, PLS1, CALHM6, LTBP1, NFE2L3, AKT3, MS4A4E, ZCCHC24, ST6GAL1, TNFSF10, DRAM1, SLA,
FBN1, SSH1, DDX60, IRAK3, HIP1, COMP, EIF5A2, B3GALNT1, ITGAM, C3AR1, ITGAV, RECQL, PPP1R3B, MEOX2, LAIR2, PLEKHG1, HRH1, ITGB8, SYT11, ANO1, OSBPL3, EMILIN2, NAV3, LATS2, LCK,
TGFBR1, JAK2, KRT7, MMD, MPEG1, PDLIM4, MRC2, ZNF732, DOCK10, MCTP1, MX1, OLFML3, POU2AF1, TNFSF11, ITGA5, OSBPL10, PLAU, LOX, ALDH1A3, PDGFRL, MYADM, LEPR, PLSCR1, ELF3, CNRIP1,
PSMB9, LIMS1, EFNB2, ATP10D, POSTN, CYBRD1, ADAM10, TDO2, CRISPLD2, SCD, DDX39A, MYH10, MFAP2, AK4, RCN3, TRIM59, INPP4B, PLXNA1, MITF, SDC4, NRP1, PCDHB9, PLPP4, TLR1, IER5L,
SOX4, FYN, LGALS3, GNA15, KCNK1, IGFBP3, PKDCC, PNMA2, SMAD7, C4BPA, LRP12, XRCC4, RRAS, NDNF, SMYD3, ST6GALNAC5, ARHGAP42, LGALS3BP, ACVR1, CLDN4, NAMPT, SLC44A4, CACNA2D1, SLC16A3, RNF213,
KIAA1217, ITGB2, IL10RA, RBMS3, NT5E, CD52, SLC38A6, DKK3, ZNF490, PLS3, ATP1B3, NOX4, TEP1, MMP11, CCNA2, DCLK1, DOK5, FGG, TACSTD2, PRRX1, TPM4, RSAD2, SERPINB3, COL3A1, NREP,
DSE, KIRREL1, LGALS4, ZYX, EMILIN1, GPC6, OLR1, SLC1A3, TMEM200B, EGLN3, NBL1, CMTM6, NCOA7, RAI14, CELF2, FAM171B, RIN2, TSPAN8, TNFRSF19, PPL, STEAP2, TNIK, CRP, NNMT, COPS8,
FPR3, MMP14, RBFOX2, BHLHE41, PTPN12, BCL2A1, EPB41L2, BAG2, BICD1, RNASE6, TUBB6, YAP1, ABHD17C, IFIT1, SULF2, ITGB6, CLIC1, NCEH1, FAT1, LCN2, IGSF6, PYHIN1, CEMIP, HLA-DRA, AK4P3,
MMP28, HTRA1, GALNS, ANLN, APBB1IP, TMEM255A, SPRY4, TNFAIP6, CCN1, SLIT2, C1R, CBLB, ATP13A3, MACROD2, PIEZO1, S100A16, DPYSL3, PTK2, ANXA3, ASPN, GOLM1, MICB, GNA13, KLF5, ASAP1,
TRNP1, EPYC, TGFB1I1, YWHAB, RAP2A, TMEM119, TFPI, SERPINB2, ELOVL6, RHPN2, RBMS1, S100A4, MN1, AHNAK, MLPH, DOCK11, HLA-DMA, EPHA4, TMSB10, NMU, HSD17B6, RASGRP1, PGM2L1, HOPX, EPSTI1,
NRP2, C1QC, FPR2, TMEM47, DLG1, DNMT1, MEF2C, ANTXR1, PSG3, SCNN1A, CYB5R2, KIF14, NR2F2, STX6, RAP2B, DUSP6, CXCL6, RUNX2, PRC1, CSGALNACT1, JPT1, DCP2, RIT1, ICAM1, CXCL9,
MYL9, DKK1, CYP3A5, ENG, GPR87, PTGIS, RBMS2, MYO1D, VASH1, SAMD9L, RND3, ASPM, MS4A7, SLFN5, HLA-DQA2, GJB6, ANKRD44, JAM3, KATNAL1, RHPN2P1, LDLRAD4, TAF9B, GLI2, PDGFRB, ZG16B,
ABCA1, IFI27, PI15, CERS6, ALOX5AP, SCIN, TGIF1, PLOD2, IER3, GALNT5, RAB8B, C1S, TCF4, YWHAZ, TUBA1C, PDE1A, ACTA2, ITGA2, HENMT1, IFI44, TLR2, LTBP3, PDPN, PHLDA2, ITPRIPL2,
PAPPA, TMEFF1, LTBP2, SERPINH1, GINS1, SELPLG, MICA, TAX1BP3, GPR65, RUNX1, APLP2, CCL3L1, SOD2, MAP3K8, MAL2, SGCB, STYK1, NT5DC2, PCDH18, TGFB2, ZFPM2, PSG9, FCGR3B, FZD1, LSAMP,
DUOX2, KCTD20, KLHL29, MELK, HGF, CPVL, CAMSAP2, FMO1, AKAP12, CASP8, CEP170, HBEGF, PROM1, TEAD1, CD109, IRF9, EPS8, ACSL4, PTTG3P, ATP2A2, CD37, MNDA, SERPINB4, TIMP1, IL13RA1,
VEGFC, FLNA, ARHGAP30, PARP9, MMP1, MGLL, PSMB8, ARHGAP26, SLC16A1, PMEPA1, EVI2A, ANKRD6, TUBA4A, ST6GALNAC1, CD93, IFITM1, MS4A6E, SLAMF8, CORO1C, TIMP3, TIAM1, DPY19L1, MRGPRF, PTGS2, PON2,
FRZB, TPM2, PLEC, TUBA1A, AMMECR1, NTM, SPTAN1, PLEKHH2, ADAM22, ITGB1, PTTG1, LRCH1, EEIG2, FXYD5, MAFB, CAVIN1, CLIC6, STON1, SMURF1, OSMR, LOXL1, CCL2, PFN1, TNFSF4, TNC,
CLIP4, PRKG1, MAF, KRT6B, GBP1, EOGT, SPRED1, ITGB1BP1, PRICKLE2, TM6SF1, GLI3, NCF2, LAMC2, NET1, MVP, VCAM1, LILRB1, LPAR6, CLDN23, COL4A2, MFGE8, STEAP1B, GLIS2, ATP2B4, BICC1,
SMOC2, UGCG, EMP1, IFIT1B, ERI1, SLC39A10, KRT6A, PLA2G7, ST3GAL1, ANKRD50, GREM1, ASPH, LAYN, LAMA3, GNB4, IFI27L1, PANX1, PDGFRA, VCAN, FCER1A, WNT5A, FAP, SELL, IL7R, MAST2,
TOP2A, ACTB, EPPK1, MGP, IFI44L, SLC8A1, SAT1, MBOAT2, FKBP7, FYB1, AEBP1, FLI1, ZWINT, ITGB5, NQO1, VCL, ANKRD22, DCBLD1, TMTC3, GJA1, GLDN, FSCN1, CTSK, AMPD3, NINJ2,
F2RL2, DCBLD2, LOXL2, WNT2, COL6A2, CD86, COL1A1, DOCK5, TPST1, LRRN1, HLA-DQA1, DIPK2A, SCRG1, CENPU, GAS7, HLA-DQB1, ANXA10, LPCAT1, MTMR11, CD9, CEP55, HPS3, LXN, PHLDA1, ARHGDIB,
KRT23, SEC23A, PLXDC1, FIBIN, OSBPL8, ABRACL, TMOD3, RAPH1, ELK3, APCS, EGFL6, STON1-GTF2A1L, MAML2, SSPN, TANC2, IKZF1, CD300LF, SRPX2, GPX2, TNFRSF11B, GPR183, UBA6, HACD4, ADGRA2, SLC16A6,
TMPRSS4, B3GNT5, NDC80, CFB, CCL3L3, EPB41L3, SRGAP2, PRR5L, APOBEC3G, OPN3, MAN1C1, PROS1, PCOLCE, ISLR, SMAD9, IFIT3, ADCY7, PLCB4, PDLIM3, HOXA3, MLLT3, SH3RF3, ARPC5, LY75-CD302, SLC24A3,
VSIG1, SIRPA, ISM1, ITGA9, CH25H, PCDH7, CLEC5A, CLEC11A, CD55, PTPN13, KCNT2, SLC2A1, IL1RN, LYZ, XAF1, BMAL2, ZNF728, PDGFC, HLA-DMB, SLC44A1, RAB31, CDK1, MSR1, FSTL1, SLFN13,
BIK, TNFAIP3, LAMB3, COL8A1, PKM, PRRG1, LY75, PALLD, CYP1B1, THEMIS2, INHBA, EVA1C, AUTS2, GPR137B, FOXQ1, KLF12, INTU, SFN, SPON2, CD53, PHACTR2, SERPINB9, MUC20, ZNF281, HIF1A,
FUS, IDS, CEACAM21, ONECUT2, UBE2E2, FOXF2, COLEC12, HDGFL3, CPNE8, HOXC6, SLFN11, COL16A1, ARL10, VIM, SHROOM3, TNFRSF21, MBOAT1, RHBDL2, SMC4, C3, FCGR3A, UACA, KCTD12, CTSA, GRK5,
PHTF2, TNFRSF10A, ADGRF1, MAP4K5, RASAL2, MMP2, TRIO, DACT1, SLC16A14, PLXDC2, TYROBP, RASGRF2, PRDM1, LBH, RAC2, LRRC15, F13A1, LY96, MMP16, GJC1, SCGB2A1, CDCA7, FCGR2A, DLGAP5, DUSP5,
LZTS1, ENTPD1, HLA-DRB1, TRPC1, MDK, F3, GBP3, WIPF1, LRRC8C, ISG15, KLF7, PRAG1, KDM5B, TRIM31, ADAM17, NPR3, WDR72, DDR2, SLC11A1, APOL1, XYLT1, IFI27L2, SERPINE2, CD69, MCM6,
BAIAP2L1, ZNF521, IFITM3, TGM2, CTSB, TMC5, MALL, ST6GAL2, LGMN, EPDR1, CEACAM6, POC1B-GALNT4, CDH6, CAPG, ASPHD2, FGD6, PRICKLE1, SPP1, RAB23, CDC42EP5, S100A6, RGS1, FXYD3, HSD11B1, CILP,
CXCL14, NHS, THBS2, IRAK2, TRIM14, APOBEC3F, SOX11, CCL19, LDHA, RNF145, PXDN, TPM1, SYTL4, VSIG4, KLF2, ITGA1, PHF20, NEURL1B, BASP1, FZD7, CORO2A, SVIL, LHFPL6, ZNF708, EFEMP2,
BCL6, PLAT, DCN, TAFA5, PCSK5, PERP, GFPT2, SYNPO2, CXCL5, LMCD1, ANKRD10, HAVCR2, CYBB, TRAF3IP3, CNIH4, S100A10, IKBIP, MS4A4A, THBS4, C1RL, CLIC4, GABRP, MX2, MSLN, ANKRD29,
FCHO2, TMEM204, JAK3, VGLL4, TREM1, SLC6A6, CD200, NAP1L1, ARL4C, APBB2, GAS1, MACROH2A1, HMGA2, SACK1D, JCHAIN, EPHA3, FEZ2, PLAC8, GPR34, EDNRA, BMP2K, SH3KBP1, CORO1A, ARHGAP15, ECM2,
LILRA4, HILPDA, PMP22, ANTXR2, FZD2, FBLN1, BMPR2, HPSE, IFNAR2, SH3PXD2A, MS4A6A, MREG, VNN1, FKBP10, COL12A1, PTPRG, CCL20, COL1A2, FMNL2, PCDHB14, CBFB, MMP9, TPSB2, APOE, UBE2L6,
LMO4, PTPRM, SLC20A1, ZEB2, GPRC5A, ENDOD1, ZNF532, CXCR4, PSG6, EGR2, FOXC1, SLC7A7, DYRK2, ATP8B4, F5, CEACAM7, KRT6C, APOC1, CENPW, CMTM3, MLLT11, SKI, IL18, CKLF, BICD2,
AGR3, SFRP4, SNX10, GLRX, HMCN1, RARRES1, GZMA, TMEM43, MATN3, MICOS10-NBL1, CLDN11, FOXF1, S100A14, ZFHX4, ARID5B, KATNBL1, WFDC2, IFI30, SH3PXD2B, LY6E, CCL18, CLEC7A, C5AR1, FCGR2C, IFITM2,
HLA-DRB5, ZNF365, CDKN2B, FBXO32, XDH, NRK, SFXN3, QPCT, PPY, LAMB1, TMEM87A, STAMBPL1, KLK10, ETS1, PDZD2, RHOBTB1, ANXA2P2, MFHAS1, PSG7, MR1, PRDX1, SCGB2A2, FCGR2B, PLXNC1, HOXB3,
HLA-DRB4, PTGS1, KYNU, NAP1L3, CPM, ID1, ZNF718, LDLR, ADAM12, BNC2, LILRA1, H2BC5, NUAK1, LAIR1, TMEM45B, FCER1G, GBP2, TBL1XR1, INAVA, LRCH2, SDC1, PRR16, CSF1R, CCN4, CKAP2,
ITGA4, GAS2L3, MAD2L1, IRAG1, SFTA2, ESM1, AHNAK2, TLR8, SUCNR1, MSN, ZNF117, ZNF217, TLR7, HK2, SOX9, FOXL1, RNASEL, ATP8B2, SERPING1, TSHZ3, FGL2, CDKN2A, SEMA3C, KIF1B, TPRG1,
DYNLT3, KCNE4, CD47, CTHRC1, SLC12A2, LRRC32, PLK2, CD74, MPZL2, TNFRSF10C, TNFRSF10D, RCN1, TWSG1, PAPLN, KRT17, PRSS23, MPDZ, CORIN, TM4SF1, MUC5B, CALD1, PELI1, THSD7A, LUM, LAMC1,
CXCL2, MET, TFAP2A, TSHZ2, KRT8, QKI, HOXB2, ACSL5, LAP3, DOCK4, SPTLC2, CHML, OLFML1, NAV1, IGDCC4, KCNN4, EMP3, ENO1, TMEM45A, IGFBP5, MMP12, SERPINF1, OLFML2B, MDFIC, RHOH,
A2M, MEOX1, SESTD1, ANGPTL2, ROBO1, SLC1A1, HLA-DRB3, ERG, GALNT4, ADCY3, DST, CP, LILRA6, HCLS1, N4BP1, PELO, CBL, SPOCK1, SLCO3A1, NOTCH3, TSPAN1, GCNT3, ATP2C1, LAMP5, SNAI2,
PLN, GLT8D2, IFIT2, TAGLN, ACTN1, CARD6, MARVELD1, AIF1, MXRA8, HLA-DOA, MSRB2, GLIPR2, UHMK1, UNC5B, SCEL, PTTG2, NID2, ITPR3, PEA15, TAP2, BTBD19, PAQR8, ATP11A, NR2F1, BOC,
CXCL1, IER5, TIGAR, UBE2D1, TPSAB1, TREM2, LEF1, CALCRL, SLC22A3, RAB34, C1QB, AGT, MYO1E, HTR2B, ABR, C1GALT1, ARPC1B, CFL1, TFF1, LILRA2, CRTAP, THY1, EMB, MCC, FPR1,
CD300A, MSRB3, LRRFIP1, LPCAT2, MS4A1, EREG, SYT13, PHF14, TMPRSS3, SNX9, HOXA5, TAGLN2, CCL3, CRIP2, AP1S3, SLPI, DBN1, PTGFRN, HK1, PTPN14, SGMS2, SPATS2L, RUNX3, STING1, SLC2A3,
SLC16A4, APCDD1, LCP2, PPP3CA, PTBP3, ERO1A, LACC1, CDH3, BST2, SPIRE1, ADAM28, THBS1, FGD5, AHR, KITLG, FMO3, ITGBL1, LACTB, MXD1, CSF2RB, ZNF716, HSPG2, SWAP70, MAP4K4, AREG,
PNMA1, TCEAL7, CYGB, ZNF595, LILRA3, POGLUT2, MAFF, NUSAP1, CSTB, PLEKHA2, LGALS1, PDLIM5, LILRB5, FERMT1, F2R, GJB2, NALCN, SYTL2, CLDN2, EHF, CTSE, PLD1, IL1RAP, MELTF, OAS2,
ULBP3, AMIGO2, OAS1, ABCG1, PRKCI, ZEB1, EFEMP1, NCK1, CX3CR1, PDE4B, PTPRE, MFAP5, LIF, HMG20B, JUP, SFMBT2, COL8A2, VDR, KPNA2, MSMO1, GNS, MSANTD3-TMEFF1, OGFRL1, CXCL13, KRT19,
PKD2, SPAG1, VMP1, NMI, RFTN1, PPP1R18, GNPTAB, EFNA1, TOX3, TRIB2, ID3, SGIP1, ITSN1, PFKP, IRS1, SERPINA3, COL6A1, S100A2, ETV1, GPNMB, APOBEC3H, CCN2, BCL10, ELOVL5, CTTNBP2NL,
LNPK, LAPTM5, SAP30, HNMT, COL14A1, NEDD9, FHL2, DPYSL2, RESF1, STEAP1, TSPO, EGR3, CCDC80, CENPF, FERMT2, HOXB7, NFKBIZ, CACNA1D, DHRS9, B4GALT5, APOBEC3B, IBSP, DMBT1, ULBP1, LAMA2,
ADAMTS2, MYOF, ST8SIA4, CHIC2, FAS, EDIL3, HOXB6, NPC1, RCSD1
